Gene list: prerequisites
Species: Homo sapiens
Database: Harmonizome dataset GeneRIF Biological Term Annotations
Set type: biological term
Association: gene-biological term associations from literature-supported statements describing functions of genes
Measurement: association by literature curation

Genes (8):
DBNL, MAGEC2, ALOX5AP, CD28, LCK, PINK1, PRKCB, PPARG
